mediator complex
Candida tropicalis MYA-3404, Gene Ontology annotations

A protein complex that interacts with the carboxy-terminal domain of the largest subunit of RNA polymerase II and plays an active role in transducing the signal from a transcription factor to the transcriptional machinery. The mediator complex is required for activation of transcription of most protein-coding genes, but can also act as a transcriptional corepressor. The Saccharomyces complex contains several identifiable subcomplexes: a head domain comprising Srb2, -4, and -5, Med6, -8, and -11, and Rox3 proteins; a middle domain comprising Med1, -4, and -7, Nut1 and -2, Cse2, Rgr1, Soh1, and Srb7 proteins; a tail consisting of Gal11p, Med2p, Pgd1p, and Sin4p; and a regulatory subcomplex comprising Ssn2, -3, and -8, and Srb8 proteins. Metazoan mediator complexes have similar modular structures and include homologs of yeast Srb and Med proteins.

Identifier: GO:0016592
Synonyms: L mediator complex; Srb-mediator complex
Parent terms: is a nuclear protein-containing complex
Aspect: cellular component
Evidence codes: IEA electronic annotation

Genes annotated directly: part of, IEA (18):
- CTRG_02245 (mediator of RNA polymerase II transcription subunit 6)
- CTRG_05552 (mediator of RNA polymerase II transcription subunit 14)
- MED1 (Med1p)
- MED10 (mediator complex subunit)
- MED11 (Med11p)
- MED15 (Med15p)
- MED17 (Med17p)
- MED18 (Med18p)
- MED20 (Med20p)
- MED22 (Med22p)
- MED4 (Med4p)
- MED5 (Med5p)
- MED7 (mediator complex subunit)
- MED8 (Med8p)
- MED9 (Med9p)
- SOH1 (Soh1p)
- SRB8 (Srb8p)
- SRB9 (Srb9p)
